GO term: extraction of mislocalized protein from ER membrane
Species: Mus musculus
Database: Gene Ontology annotations
Description: The removal of a mislocalized protein from the endoplasmic reticulum (ER) membrane.
Identifier: GO:0140569
Parent terms: is a extraction of mislocalized protein from membrane
Aspect: biological process
Evidence codes: IBA biological aspect of ancestor; IEA electronic annotation; ISO sequence orthology; ISS sequence or structural similarity

Genes annotated directly (1):
- Atp13a1 (ATPase type 13A1): involved in, ISS; IBA; IEA; ISO
